# MP_ABNORMAL_ENTEROCYTE_MORPHOLOGY

Organism: Mus musculus
Source: MSigDB 2026.2.Mm, Mammalian Phenotype Ontology

any structural anomaly of the epithelial cells that have an apical plasma membrane folded into microvilli to provide ample surface for the absorption of nutrients from the intestinal lumen

Members (25):
Agr2, Aida, Atp5if1, Atp8a2, Cldn15, Elf3, Epcam, Esr2, Htr2a, Il10, Mad2l2, Muc2, Myd88, Myo5b, Nkx2-3, Pitpna, Sav1, Smtn, Tcf7l2, Tgfb1, Thra, Tlr2, Tm6sf2, Trp73, Ush1c

Exact source: MP:0000479
